# signal recognition particle receptor complex

Organism: Gallus gallus
Source: Gene Ontology annotations
Aspect: cellular component
Evidence codes: IBA biological aspect of ancestor; IEA electronic annotation

A transmembrane heterodimeric protein located in the membrane of the rough endoplasmic reticulum. Both subunits contain GTPase domains with which signal recognition particle interacts. In the presence of GTP and SRP receptor, SRP is released from the ribosome-nascent chain complex.

Genes annotated directly (2):
- SRPRB (SRP receptor beta subunit): part of, IBA
- SRPRA (SRP receptor alpha subunit): part of, IEA

Identifier: GO:0005785
Synonyms: SR complex
Parent terms: is a membrane protein complex; is a endoplasmic reticulum protein-containing complex; part of rough endoplasmic reticulum membrane
